# SRI

Organism: Homo sapiens
Source: Harmonizome dataset Pathway Commons Protein-Protein Interactions
Set type: interacting protein
Association: protein-protein associations from low-throughput or high-throughput protein-protein interaction data
Measurement: association by data aggregation

sorcin. This gene encodes a calcium-binding protein with multiple E-F hand domains that relocates from the cytoplasm to the sarcoplasmic reticulum in response to elevated calcium levels. In addition to regulating intracellular calcium homeostasis it also modulates excitation-contraction coupling in the heart. Alternative splicing results in multiple transcript variants encoding distinct proteins. Multiple pseudogenes exist for this gene. [provided by RefSeq, Mar 2012] (NCBI Entrez Gene Database, 6717)

Genes (962):
AARS1 ABCE1 ABCF1 ABL1 ACACA ACAT1 ACLY ACO2 ACOT13 ACP1 ACSM3 ACTA2 ACTBL2 ACTC1 ACTG2 ACTN2 ACTN3 ACTN4 ACTR1A ACTR3 ADAMTSL4 AFDN AGFG1 AHNAK AIMP2
AK2 AKAP9 AKR1C1 AKR7A2 ALDH1B1 ALDOA ALG2 ALYREF ANAPC10 ANKHD1 ANKRD17 ANP32B ANXA1 ANXA11 ANXA2 ANXA7 AP2A1 AP2A2 AP2B1 AP2M1 AP2S1 AP3B1 APOBEC3C APOE APRT
ARAP1 ARCN1 ARF1 ARF5 ARF6 ARHGEF1 ARL1 ARL2 ARL8B ARPC3 ARPC4 ASF1A ASH2L ASNS ATAD3A ATP5F1A ATP5F1B ATP5F1C ATP5ME ATP5PO ATP6V1B2 ATXN2L BACH1 BAG2 BAG6
BCAS2 BCL7C BET1 BMP2K BOLA2 BROX BUB3 BYSL BZW2 C1orf35 C1QBP CACNA1C CACNA1S CACYBP CAD CALCOCO2 CALD1 CALM1 CAMK2A CAMK2B CAMK2D CAMK2G CAMSAP3 CAND1 CAP1
CAPN1 CAPNS1 CAPZA1 CAPZB CBL CBX3 CCDC59 CCT2 CCT3 CCT4 CCT5 CCT6A CCT7 CCT8 CD2AP CDC23 CDC42 CDK1 CDK2 CELF2 CEP55 CFL1 CHAF1A CHCHD3 CHD4
CHMP2A CHMP4B CIRBP CKAP5 CLASP1 CLIC1 CLIC2 CLIC5 CLNS1A CLTA CLTB CLTC CNBP CNGA1 CNGB1 CNN2 CNOT1 CNOT12 COA5 COASY COL1A1 COMT COPA COPB1 COPE
CORO1B CORO1C COX5B CPLX1 CPNE1 CPSF6 CPSF7 CRKL CSE1L CSNK1A1 CSNK1A1L CSNK2A1 CSNK2B CTPS1 CTSD CTSH CUL2 CYCS DAB2 DARS1 DAZAP1 DDOST DDX1 DDX17 DDX18
DDX21 DDX39B DDX3X DDX42 DDX47 DDX5 DDX6 DECR1 DES DHX15 DHX30 DIAPH1 DIMT1 DLD DLG4 DMD DNAJA2 DNAJB1 DNAJC7 DNAJC9 DNM2 DRG1 DYNC1H1 DYNLL2 EBNA1BP2
ECPAS EDC4 EEF1B2 EEF1D EEF1E1 EEF2 EFTUD2 EIF2S1 EIF2S3 EIF3A EIF3B EIF3D EIF3E EIF3F EIF3I EIF3K EIF3L EIF4A1 EIF4E EIF4G1 EIF4G2 EIF4H EIF5 EIF5B EIF6
ELAVL1 EMD EMG1 ENO1 EPB41 EPN1 EPRS1 EPS15 ERLIN2 ESD ESS2 ESYT1 ESYT2 ETF1 FARSB FASN FAU FBL FDFT1 FEN1 FERMT3 FIP1L1 FIS1 FKBP4 FLNA
FLNB FLOT1 FLOT2 FLYWCH1 FN1 FSCN1 FUBP1 FUBP3 FUS G3BP1 G6PD GALE GALK1 GAPDH GAR1 GART GATAD2A GCA GCN1 GDI2 GFAP GIPC1 GLRX3 GLUD1 GMPS
GNAI3 GNB1 GNB1L GNL3L GRB2 GRIN1 GRIN2A GRIN2B GRIN2C GRIN2D GSTK1 GSTO1 GSTP1 GTF2B GTPBP4 GTSE1 H1-10 H1-3 H1-4 H1-5 H2AC1 H2AZ2 H2BC11 H2BC12L H2BC13
H3-4 H4C6 HADHA HAUS2 HBA2 HBE1 HBG1 HBG2 HBZ HDAC1 HEATR1 HEY1 HIKESHI HIP1R HK2 HMGA1 HMGB1 HMGB2 HMMR HNF1A HNRNPA0 HNRNPA1 HNRNPA2B1 HNRNPA3 HNRNPAB
HNRNPC HNRNPD HNRNPDL HNRNPF HNRNPH1 HNRNPH2 HNRNPH3 HNRNPK HNRNPL HNRNPM HNRNPR HNRNPU HOXA9 HOXB9 HOXC8 HOXC9 HP1BP3 HSD17B10 HSP90AA1 HSP90AB1 HSPA1B HSPA5 HSPA8 HSPA9 HSPB1
HSPD1 HSPE1 HSPG2 IARS1 IDI1 IER3IP1 IGF2BP1 IGF2BP2 IGF2BP3 IGF2R IGHG1 ILF2 ILF3 ILK IMMT IMPDH2 INPPL1 IPO4 IPO5 IPO7 IQGAP1 IST1 ITGA1 ITGA4 ITGA5
ITGAV ITGB1 ITGB5 KANK2 KARS1 KHSRP KIDINS220 KIF2C KLF16 KPNA2 KPNB1 KRT1 KRT10 KRT16 KRT18 KRT19 KRT2 KRT31 KRT5 KRT6A KRT8 KRT9 LARP1 LARS1 LASP1
LCP1 LDHA LDHB LENG1 LGALS1 LMNA LMOD1 LONP1 LRBA LRPPRC LRRC59 LSM12 LSM14A LSM2 LSM3 LYPLA1 LYPLA2 MACF1 MACROD1 MACROH2A1 MAP4 MAP7D2 MAPK1 MAPRE1 MARCKS
MARK2 MARS1 MATR3 MAX MAZ MBNL1 MCM2 MCM3 MCM4 MCM5 MCM6 MCM7 MDH2 MDN1 MED30 MED8 MEMO1 MIF MKI67 MPP1 MRPL13 MRPL19 MRPL43 MRPS23 MRPS28
MRPS34 MRPS6 MRTO4 MSANTD4 MSI2 MSN MSX1 MTHFD1 MYBBP1A MYBPC1 MYBPC2 MYBPC3 MYC MYH10 MYH11 MYH3 MYH6 MYH8 MYH9 MYL1 MYL12A MYL12B MYL2 MYL3 MYL4
MYL6 MYL6B MYL9 MZT2B NAA15 NAA38 NACA NAPA NAPG NARS1 NAT10 NCBP1 NCOR1 NDUFA2 NDUFA5 NDUFA9 NDUFS1 NDUFS3 NDUFV2 NEB NECAP2 NEFL NEFM NFATC1 NFATC2
NFATC3 NHP2 NOP56 NOP58 NPM1 NQO1 NRAS NSUN2 NTPCR NUCLEOLIN NUDC NUDT21 NUP155 NUP188 NUP205 NUP210 NUP214 NUP50 NUP93 OLA1 PA2G4 PABPC1 PABPC4 PAFAH1B2 PAFAH1B3
PAICS PARP1 PCBP1 PCBP2 PCM1 PCMT1 PCNA PDAP1 PDCD10 PDCD5 PDCD6 PDCD6IP PDCD7 PDHA1 PDHB PDIA6 PDLIM5 PELP1 PFDN2 PFKL PFKP PFN1 PGAM5 PGK1 PHB1
PHB2 PHGDH PI4KA PICALM PIK3R2 PIN1 PKM PLA2G4A PLEC PLK1 PLS3 PMVK PNP POLR1C POLR2A POLR2C PPA1 PPFIA1 PPFIA2 PPFIA3 PPFIA4 PPIA PPID PPIH PPIL1
PPP1CA PPP1CB PPP1CC PPP2CA PPP2R1A PPP3CA PPP3CB PPP3R1 PPT1 PRC1 PRDX1 PRDX2 PRDX3 PRDX6 PRKCA PRKCB PRKCD PRKCZ PRKDC PRMT1 PRMT5 PRPF19 PRPF3 PRPF31 PRPF4
PRPF8 PRPS2 PRRC2C PSEN2 PSMA1 PSMA2 PSMA3 PSMA4 PSMA5 PSMA6 PSMA7 PSMB1 PSMB2 PSMB3 PSMB5 PSMB6 PSMC5 PSMC6 PSMD11 PSMD13 PSMD2 PSMD3 PSME3 PSMG1 PSMG2
PTBP1 PTBP3 PTGES3 PTPN11 PTPN23 PUF60 PUM1 PXN PYCR1 PYCR2 PYGB PYGL PYGM QARS QKI RAB10 RAB11B RAB1A RAB23 RAB35 RAB3A RAB5C RAB7A RAB8B RABAC1
RAC1 RAC2 RAC3 RACK1 RAE1 RALY RAN RAP1B RAP2B RARS1 RASGRF1 RASGRF2 RASGRP1 RASGRP2 RASGRP4 RAVER1 RBBP4 RBFOX2 RBM12 RBM14 RBM3 RBM39 RBM4 RBMX RCBTB1
RCC1 RCC2 RER1 RFC4 RHO RIMS1 RNH1 RNPC3 RPA1 RPA2 RPL10 RPL10A RPL11 RPL12 RPL13 RPL13A RPL14 RPL15 RPL17 RPL18 RPL21 RPL22 RPL23 RPL23A RPL24
RPL27A RPL28 RPL29 RPL3 RPL30 RPL31 RPL32 RPL35 RPL35A RPL36 RPL38 RPL4 RPL5 RPL6 RPL7 RPL7A RPL8 RPLP0 RPLP2 RPN1 RPRD1A RPS10 RPS11 RPS13 RPS14
RPS15 RPS15A RPS16 RPS18 RPS19 RPS19BP1 RPS2 RPS20 RPS21 RPS23 RPS24 RPS25 RPS26 RPS27 RPS28 RPS3 RPS3A RPS4X RPS5 RPS6 RPS7 RPS8 RPS9 RPSA RSL1D1
RSU1 RTCB RTRAF RUVBL1 RUVBL2 RYR2 S100A7 S100A8 SACK1D SAR1A SARS1 SCRIB SDCBP SDHA SDHB SEC16A SEC22B SEC23B SEC24B SEC24C SEC31A SEC61B SEPTIN11 SEPTIN2 SEPTIN7
SEPTIN9 SERPINE1 SET SF1 SF3A3 SF3B1 SF3B3 SF3B5 SHBG SIPA1 SKA3 SLC17A7 SLC25A1 SLC25A5 SLC2A1 SLC3A2 SMAD2 SMAP2 SMARCA4 SMARCA5 SMARCB1 SMCHD1 SNAP23 SNAP25 SNAP29
SNCA SND1 SNRNP200 SNRNP35 SNRNP70 SNRPA SNRPA1 SNRPB SNRPD1 SNRPD2 SNRPD3 SNRPE SNRPF SNU13 SNX3 SORBS1 SORBS3 SPTBN1 SRM SRP14 SRP19 SRP9 SRPK2 SRSF1 SRSF3
SRSF6 SRSF9 SSB SSBP1 SSRP1 ST13 STAT3 STAT5B STIP1 STMN1 STOM STON2 STRAP STX1A STX4 STXBP1 STXBP3 SUB1 SUPT5H SYK SYNCRIP SYT1 SYT5 TAF1 TAF15
TAGLN2 TALDO1 TARDBP TARS1 TCAP TCERG1 TCP1 TERF2 TF TFAM TFCP2 TFRC TGM2 THOC2 TIA1 TIAL1 TIMM44 TK1 TKT TLN1 TMED10 TMOD1 TMPO TNNC1 TNNC2
TNNI1 TNNI2 TNNI3 TNNT1 TNNT2 TNNT3 TNPO1 TNPO2 TNRC6C TOMM34 TOP1 TOPBP1 TP53 TPM1 TPM2 TPM3 TPM4 TPR TRAP1 TRAPPC3 TRIM28 TRIM33 TRIP11 TSPOAP1 TTC9C
TTLL12 TTN TUBA1A TUBA1C TUBB TUBB4B TUBB6 TUFM TXN TYMS U2AF1 UBAP2L UBC UBE2L3 UBE2M UBE2N UBE2NL UBL5 UBR4 UCK2 UNC13B UPF1 UPF2 USP15 USP39
VAMP2 VAMP8 VAPA VARS1 VASP VAT1 VCAM1 VCL VCP VDAC1 VDAC2 VIM VPS26A VPS28 VPS35 VTA1 WDR41 WDR48 XPO1 XPO5 XRCC5 XRCC6 YBX1 YES1 YIPF1
YKT6 YTHDF2 YWHAB YWHAE YWHAG YWHAH YWHAQ YWHAZ ZMAT5 ZNF768 ZW10 ZYX

Link: http://www.ncbi.nlm.nih.gov/gene/6717
